Hdac11 (histone deacetylase 11)
Mus musculus, RegNetwork

Targets (95):
Rbbp7, Gatad2a, H2ab2, Sall1, Mta2, Morf4l1, Macroh2a2, H2bc11, Csnk2a1, H2ac20, H2ax, H2al1j, H2bc21, H2ac23, Phf21a, H2ac6, H2al2b, H2ac1, H2bc15, H2bc9, H2al1h, H2bc6, Mta3, H2bw2, H2al1a,
Il10, H2bc1, H2al1n, H2bc18, H2ac12, H2al1f, H2bc14, H2ac19, H2al1g, H2bc27, H2bc12, H2ac4, Macroh2a1, H2ac7, H2al1k, H2bc23, H2bc22, Phf12, H2ac13, H2al1e, Rbbp4, Cbx5, H2afb1, Hdac10, H2ac8,
H2bc8, H2al1c, Sap30, Cdt1, Ing2, H2bc24, H2bc13, Hist1h2ap, Hdac8, Zfp217, H2al1d, Hdac2, H2ac22, H2az2, H2ab1, Satb2, H2az1, H2aj, H2al1i, Hdac1, H2al2c, H2bc3, H2bc26, H2ac10, H2al1m,
H2bc7, Hr, Suds3, H2ac11, Sirt1, H2al1o, Hdac7, Hdac6, H2ac21, Mbd2, Hdac4, H2ab3, H2ac25, H2bc4, H2al1b, H2bl1, H2ac15, Mbd3, H2ac18, Sap18
